# metal-dependent deubiquitinase activity

Organism: Drosophila melanogaster
Source: Gene Ontology annotations
Aspect: molecular function
Evidence codes: IBA biological aspect of ancestor; IDA direct assay; IEA electronic annotation; IKR key residues; ISS sequence or structural similarity; NAS non-traceable author statement

An metal-dependent isopeptidase activity that cleaves ubiquitin from a target protein to which it is conjugated.

Genes annotated directly (7):
- Rpn11 (Regulatory particle non-ATPase 11): enables, ISS; IBA
- eIF3h (eukaryotic translation initiation factor 3 subunit h): enables, IBA; ISS PMID:32269044
- eIF3f2 (eukaryotic translation initiation factor 3 subunit f2): enables, ISS; IBA
- CG4751 (uncharacterized protein): enables, NAS PMID:22937016
- CG2224 (uncharacterized protein): enables, IEA
- eIF3f1 (eukaryotic translation initiation factor 3 subunit f1): enables, IDA (part of defense response to Gram-negative bacterium; part of positive regulation of peptidoglycan recognition protein signaling pathway; part of antibacterial innate immune response; has input Tak1) PMID:38279019; ISS; IBA
- CSN5 (COP9 signalosome subunit 5): enables, IBA

Shown not to apply (3):
- CSN6 (COP9 signalosome subunit 6): enables, ISS
- Prp8 (pre-mRNA processing factor 8): enables, ISS
- Rpn8 (Regulatory particle non-ATPase 8): enables, IKR; ISS

Identifier: GO:0140492
Synonyms: metal-dependent ubiquitin-like hydrolase activity; metal-dependent ubiquitinyl-like hydrolase activity
Parent terms: is a metallopeptidase activity; is a deubiquitinase activity
